# NONMMUG016994

Organism: Mus musculus
Source: miEAA, NPInter precursor

microRNAs (14):
mmu-mir-214, mmu-mir-148a, mmu-mir-125a, mmu-mir-125b-1, mmu-mir-23b, mmu-mir-21a, mmu-mir-145a, mmu-mir-27a, mmu-mir-374b, mmu-mir-27b, mmu-mir-23a, mmu-mir-148b, mmu-mir-152, mmu-mir-200b
